Gene list: GLYCTK
Species: Homo sapiens
Database: Harmonizome dataset Pathway Commons Protein-Protein Interactions
Description: glycerate kinase. This locus encodes a member of the glycerate kinase type-2 family. The encoded enzyme catalyzes the phosphorylation of (R)-glycerate and may be involved in serine degradation and fructose metabolism. Decreased activity of the encoded enzyme may be associated with the disease D-glyceric aciduria. Alternatively spliced transcript variants have been described. [provided by RefSeq, Jan 2009] (NCBI Entrez Gene Database, 132158)
Link: http://www.ncbi.nlm.nih.gov/gene/132158
Set type: interacting protein
Association: protein-protein associations from low-throughput or high-throughput protein-protein interaction data
Measurement: association by data aggregation

Genes (3):
- STK33 (serine/threonine kinase 33)
- TRIP13 (thyroid hormone receptor interactor 13)
- UBP1 (upstream binding protein 1)
